Relations of Homo sapiens BHMT in curated interaction databases, through Pathway Commons

BHMT interacts with ALG9 (IntAct/BioGRID) [PMID 21988832]; BBS1 (IntAct/BioGRID) [PMID 18000879]; BBS2 (IntAct/BioGRID) [PMID 18000879]; BBS4 (IntAct/BioGRID) [PMID 18000879]; BHMT2 (IntAct/BioGRID) [PMID 26186194, 28514442, 33961781]; CUL4A (BioGRID) [PMID 32235678]; HNF4A (BIND) [PMID 14988562]; LAMTOR3 (BioGRID) [PMID 21988832]; LAMTOR5 (BioGRID) [PMID 23241634]; MREG (BioGRID) [PMID 26186194, 33961781]; MTMR6 (IntAct/BioGRID) [PMID 28514442, 33961781]; ZNRF1 (BioGRID) [PMID 26186194].